Organism: Homo sapiens
Source: miEAA, miRTarBase mature

microRNAs (4):
hsa-miR-484, hsa-miR-92a-3p, hsa-miR-331-3p, hsa-miR-1301-3p

microRNA set: ATP5J
